Term: ICD10:G40
Species: Homo sapiens
Database: DISEASES (Jensen lab), knowledge channel; confidence from 1 to 5

Genes annotated directly: confidence 4, UniProtKB-KW (261):
EEF1A2, SNF8, PCDH12, SIK1, SETD1B, TRAPPC2L, CHD5, ATP2A2, ATP6V1A, NUP133, GRIA2, CACNA1E, SLC9A6, ATP1A1, IRF2BPL, NTRK2, KCNH5, CACNA1A, ARV1, CNTN2, RBMX, GRIN1, ATN1, SETD1A, RHOBTB2,
ATP6AP2, CUX2, CNNM2, AFG2A, GRIN2B, PIGK, CLN8, GOT2, KCNH1, BCKDK, YWHAG, PHF6, CLPB, PTPN23, GRIK2, TPP1, NECAP1, TRAK1, NACC1, SYNJ1, GON7, DMXL2, TCP1, GABBR2, RORB,
CACNA1D, SPTAN1, UBA5, GNAI1, HCN2, AGO1, SLC7A6OS, WDR73, EXOC7, SLC13A5, TUBGCP2, GUF1, KCNMA1, CAD, NAGA, EML1, CACNA2D1, SLC1A2, USP25, FAR1, DCX, SLC2A1, EXOC8, GABRA3, NARS1,
EIF2S3, YEATS2, MTOR, DEAF1, PHACTR1, ASAH1, TRAPPC10, YIPF5, ATP1A2, ACTL6B, TCF4, SAMD12, SEPSECS, ST3GAL5, GRIN2D, SLC35A3, PNPO, PIGP, PCDH19, PIGS, CSNK2B, CACNA1B, SLC45A1, GABRA5, GAL,
ALG14, VPS50, PHF21A, GABRB2, GRM7, DOCK7, FGF13, HNRNPU, NSRP1, OTUD6B, POLG, ZNHIT3, KCNT2, PAK1, PIGU, ABCA2, FRRS1L, HTRA2, AP3B2, ARHGEF9, CERS1, ADRA2B, TRAPPC6B, LAGE3, WASF1,
MAST3, USP7, GRIN2A, UGDH, KCND2, DHDDS, CILK1, CACNA1C, MEF2C, PIGQ, GLS, ST3GAL3, TIMM50, YRDC, ATP6V0A1, PIGN, SRPX2, RNF2, ATP6V0C, CLN5, FBXO28, PIGH, MDH2, OSGEP, SNIP1,
ZNF526, LNPK, CPA6, KCNC2, VPS53, RTN4IP1, PARS2, SEMA6B, DIAPH1, CASR, MARCHF6, CHKA, SARS1, PRDM8, DENND5A, DLL1, MTHFS, VPS13A, MT-ND1, GLUL, UGP2, CRELD1, KCTD7, CCDC88A, KCNJ10,
HDAC4, HCN4, TNRC6A, RAPGEF2, SLC35A2, PI4K2A, WDR45B, GABRA2, OXR1, ADAM22, CLCN3, SLC32A1, KCNA2, SLC1A4, PIGT, THAP11, KIF5A, PRRT2, RNF13, KCNC1, SCAF4, GNAO1, LMNB2, CPLX1, TRPM3,
SUOX, NUP107, CPSF3, EXT2, GOSR2, CUL3, HID1, PPFIBP1, NEUROD2, PLPBP, FLVCR1, PIGF, CELF2, TMEM222, ZEB2, CNTNAP2, RORA, TIAM1, NCDN, PUM1, CDK19, ATIC, P4HTM, PIGB, FGF12,
KCNK4, NBEA, AFG2B, CYFIP2, SCN3A, SLC38A3, PACS2, AARS1, GAD1, SZT2, PRICKLE2, TSC1, SV2A, MED11, IER3IP1, SLC6A1, AP2M1, ROGDI, ADSL, CNPY3, TSC2, ARFGEF1, VARS1, FZR1, WDR4,
NRROS, PPP3CA, SLC31A1, NSF, SYN1, DALRD3, TP53RK, UFSP2, TPRKB, CACNA2D2, NAPB

Genes annotated directly: confidence 5, MedlinePlus | confidence 4, UniProtKB-KW (52):
- ALDH7A1 (aldehyde dehydrogenase 7 family member A1)
- ALG13 (ALG13 UDP-N-acetylglucosaminyltransferase subunit)
- ARX (aristaless related homeobox)
- ATP1A3 (ATPase Na+/K+ transporting subunit alpha 3)
- BRAT1 (BRCA1 associated ATM activator 1)
- CACNA1H (calcium voltage-gated channel subunit alpha1 H)
- CACNB4 (calcium voltage-gated channel auxiliary subunit beta 4)
- CDKL5 (cyclin dependent kinase like 5)
- CHD2 (chromodomain helicase DNA binding protein 2)
- CHRNA2 (cholinergic receptor nicotinic alpha 2 subunit)
- CHRNA4 (cholinergic receptor nicotinic alpha 4 subunit)
- CHRNB2 (cholinergic receptor nicotinic beta 2 subunit)
- CLCN2 (chloride voltage-gated channel 2)
- CSTB (cystatin B)
- DEPDC5 (DEP domain containing 5, GATOR1 subcomplex subunit)
- DNM1 (dynamin 1)
- EFHC1 (EF-hand domain containing 1)
- EPM2A (EPM2A glucan phosphatase, laforin)
- GABRA1 (gamma-aminobutyric acid type A receptor subunit alpha1)
- GABRB1 (gamma-aminobutyric acid type A receptor subunit beta1)
- GABRB3 (gamma-aminobutyric acid type A receptor subunit beta3)
- GABRD (gamma-aminobutyric acid type A receptor subunit delta)
- GABRG2 (gamma-aminobutyric acid type A receptor subunit gamma2)
- HCN1 (hyperpolarization activated cyclic nucleotide gated potassium channel 1)
- ITPA (inosine triphosphatase)
- KCNB1 (potassium voltage-gated channel subfamily B member 1)
- KCNQ2 (potassium voltage-gated channel subfamily Q member 2)
- KCNQ3 (potassium voltage-gated channel subfamily Q member 3)
- KCNT1 (potassium sodium-activated channel subfamily T member 1)
- LGI1 (leucine rich glioma inactivated 1)
- NHLRC1 (NHL repeat containing E3 ubiquitin protein ligase 1)
- NPRL2 (NPR2 like, GATOR1 complex subunit)
- NPRL3 (NPR3 like, GATOR1 complex subunit)
- PIGA (phosphatidylinositol glycan anchor biosynthesis class A)
- PLCB1 (phospholipase C beta 1)
- PNKP (polynucleotide kinase 3'-phosphatase)
- PRICKLE1 (prickle planar cell polarity protein 1)
- QARS1 (glutaminyl-tRNA synthetase 1)
- RELN (reelin)
- SCARB2 (scavenger receptor class B member 2)
- SCN1A (sodium voltage-gated channel alpha subunit 1)
- SCN1B (sodium voltage-gated channel beta subunit 1)
- SCN2A (sodium voltage-gated channel alpha subunit 2)
- SCN8A (sodium voltage-gated channel alpha subunit 8)
- SCN9A (sodium voltage-gated channel alpha subunit 9)
- SLC12A5 (solute carrier family 12 member 5)
- SLC25A22 (solute carrier family 25 member 22)
- SMC1A (structural maintenance of chromosomes 1A)
- STX1B (syntaxin 1B)
- STXBP1 (syntaxin binding protein 1)
- TBC1D24 (TBC1 domain family member 24)
- WWOX (WW domain containing oxidoreductase)

Genes annotated directly: confidence 5, MedlinePlus (8):
CRH JRK FOXG1 AIMP1 CABP4 KARS1 ALG3 MICAL1
